Organism: Homo sapiens
Source: DSigDB
Evidence: ChEMBL activity

Targets (1):
- CYP3A4 (cytochrome P450 family 3 subfamily A member 4): Potency 3981.1 nM

Compound: Tebufenozide
